Gene list: MP_ABNORMAL_VERTEBRAE_MORPHOLOGY
Species: Mus musculus
Database: MSigDB 2026.2.Mm, Mammalian Phenotype Ontology
Description: any structural anomaly of the bony segments of the spinal column
Exact source: MP:0000137

Members (564):
St18, Dll1, Pds5a, Asap1, Prmt3, Tfap4, Eng, Dnase1l2, Pdzk1, Hoxa4, Mex3b, Hells, Bmper, Gsc, Rpl24, Sfn, Usp42, Pitx1, Dym, Xndc1, Klf7, Npat, Pgap4, Cyp27b1, Mllt3,
Fbxo25, Aktip, Idh2, Tyrobp, Os9, Tnks, Rab33b, Il11, Gldc, Sytl1, Fbn1, Lmx1a, Col12a1, Ripply1, Tmc6, Fam20c, Sgsh, Cdx1, Lrig1, Kmt2a, Gli2, Zc3hc1, Fgfr3, Lox, Psip1,
Cer1, Rps6ka3, Pole3, Ids, Gyg1, Tenm4, Ppib, Dusp4, Kmt5b, Trim9, Usp14, Agpat2, Dact1, Dll3, Runx2, Map3k4, Prmt2, Esr1, Fgfrl1, Colec10, Barx2, Foxc1, Cbfb, Hoxc13, Smg9,
Zic3, Sp8, Kynu, Ift140, Fancc, Spred1, Fbrsl1, Abcg5, Trim61, Hoxa10, Rbm22, Slc25a4, Grhl3, Hoxd13, Pitpna, Sf3b1, Fst, Cpap, Dvl2, Gli3, Notch2, Ggt1, Thap11, Myoz1, Hoxc6,
R3hdm1, Apoe, Ky, Skida1, Tbx1, Rarg, Gramd2a, Hoxb3, Acvr1, Ptk7, Hoxc9, Hoxb5, Hoxd9, Hcar1, Vrtn, Hat1, Mettl23, Ube2g1, Tnfsf14, Rab23, Pkd1, Amelx, Hoxa5, Nrarp, Dele1,
Poc1a, Fgfr1, T, Foxc2, Phex, Brdt, Dyrk2, Dcaf15, C9orf72, Ccn3, Ndrg2, Sulf2, Otud7b, Fstl1, Hes7, Thra, 4933434E20Rik, Col1a2, Crim1, Hoxb8, Mysm1, Cdh3, Scube3, Tmem53, Nfe2,
Slc29a3, Slx4, Cpt2, Cbs, Sh2d5, Cacna2d2, Mir196b, Rara, Pcsk5, Ski, Pde5a, Zmynd8, Lrp5, Dscc1, Nell1, Kat14, Nedd4, Rundc1, Pgap1, Prss48, Wnt9a, Akap9, Phc1, Lasp1, Ttc28,
Hoxa3, Myf5, Sulf1, Twsg1, Rai1, Setd3, Clec3b, B9d2, Scn8a, Asxl2, Jmjd1c, Prkd3, Axin1, Lrrk1, Atpaf2, Fut8, Hoxb6, Slc6a5, Chd7, Hoxc4, Col4a2, Hoxa6, Hoxd11, Gm5544, Bmal1,
Tbx15, Krt90, Pdgfra, Uncx, Myo9a, Flnb, Sgpl1, Eya1, Kera, Tcf15, Bmp7, Pik3cb, Gnai3, Mybphl, Sumf1, Tnf, Col10a1, Pcgf6, Arl4d, Adamts17, Capza2, Ring1, Cdkn1c, Pthlh, Meox1,
Zmpste24, Sel1l, Aspa, Dnai3, Tm4sf19, Rarb, Stx8, Crkl, Brd7, Aff4, Mir140, Sh3pxd2a, Tmem248, Wnt3a, Slc20a2, Col2a1, Fzd9, Polb, Npr2, Lmnb1, Hoxc10, Apc, Rps7, Fras1, Tram2,
Gas1, Hoxd4, Ttc5, Lrp6, Acp5, Selenon, Trim45, Myf6, Duoxa2, Noto, Stard5, Phf19, Jarid2, Slc35a3, Antxr1, Shh, Zfp950, Sfrp2, Scn3b, Bptf, Prickle1, Acan, Vangl2, Acvr2b, Mesp2,
Wfikkn1, 1110059G10Rik, H13, Zbtb40, Qrfpr, Cnpy2, Fgf20, Sf3b4, Itgb1bp1, Dhrs3, Pofut1, Cacna1c, Wdr19, Brat1, Fgfr2, Cilk1, Tbx18, Plxnd1, Scyl1, Loxl3, Phf20, Pax1, Suz12, Calb1, Tgfb2,
Phc2, Plekhm1, Lfng, Fkbp8, Psph, Tent5c, Gt(ROSA)26Sor, Hoxd3, Eif2ak3, Chsy1, Lig4, Scaf11, Polr1e, Tshr, Rala, Zfhx2, Gm13547, Diaph1, Vstm2a, Slc25a30, Tmem273, Traf4, Notch1, 1700093K21Rik, Mtch2,
Hoxd1, Trabd2b, Dcbld2, Gulo, Tasp1, Tent4a, Fosl2, Arhgap1, Lgals3, Rpgrip1l, Epcip, Mtf2, Chtop, Chuk, Xbp1, Gna11, Hoxd10, Hip1, Sik3, Pth, Tacc3, Il12a, L3mbtl2, Btg2, Ssr2,
Wnt7a, Etl4, Scmh1, Sp7, Pcgf2, Cdx4, Tulp3, Cdk10, Npr3, Pds5b, Spopl, Dph6, Haao, Six1, Fbn2, Zic2, Mbd1, Trmt10a, Ndc1, Dnm3os, Nog, Hapln1, Bmp4, Parp4, Btbd3,
Wdtc1, Stk26, Chrna2, Ap4e1, Evc, Morc2a, Fgf9, Pnn, Rnf2, Col1a1, Smarcad1, Vps53, Adamts6, E2f6, Pip4k2b, Atp7a, Chrd, Coa6, Cfd, Slc5a10, Pex3, Ror2, Mllt10, Tshz1, Prrc2b,
Rpl38, Pdss2, Ltbp3, Kat2a, Arpc1b, Hoxc8, Setd5, Smurf2, Rnf168, Cep57, Dchs1, Gal3st1, Fshr, Prkg2, Cbx5, Asxl1, Cul9, Hyal2, 1700067K01Rik, Sox11, Crebbp, Selenok, Sgo1, Mecom, Cnot3,
Ttc21b, Hspg2, Cdx2, Trpm6, Hoxa11, Chst11, Supt5, Khdrbs1, Hoxb2, Mdfi, Cx3cr1, Cog6, Epc2, Nppc, Gas2l2, Pals2, Bmpr2, Pdgfc, Rpl10a, Mbtd1, Adamts3, Igf2, Sema3a, Ccn2, Mir129-2,
Ushbp1, Bmi1, Nkx3-2, Enpp1, Dcdc2c, Rlim, Marveld3, Psen1, Kdm7a, Apaf1, Sirt3, Cyp26a1, Fat4, Hoxb4, Irf6, Fgf23, Hbs1l, Sp3, Emsy, Ppp5c, Wac, Hgs, Dmrt2, Hoxb13, Cluh,
Tbx6, Pbxip1, Cir1, Pkdcc, Cert1, Ppp1r42, Fggy, Il2ra, Kl, Nfix, Brinp3, Pstpip2, Fuz, Twist1, Slc29a1, Sost, Hs2st1, Mir196a-2, Ssbp3, Tcof1, Hoxb9, Xrcc5, Asb5, Gdf11, Rgs9,
Hdac2, Hdac4, Hoxa9, Abca4, Pole4, Gsk3a, Sox5, Porcn, Lyplal1, Arid5b, Lrig3, Xaf1, Hoxd8, Acp2, Glg1, Hand2, Ralb, Nsun2, Wdr37, Helq, Lbx1, Tcf7l2, Dnmt3b, Tm9sf4, Spp1,
Cysltr2, Gpr87, Slc35d1, Fgf3, Mta1, Spns2, Prrx1, Ripply2, Lmo4, Idua, Deaf1, Ezh2, Pyy, Brd2, Efna1, Zbtb16, Kat6a, Cbx2, Dhx35, Dbn1, Fgf2, Wnt5a, Tapt1, Tert, Wbp11,
Wls, Epha2, Zscan2, Cplane1, Spry2, Aff3, Jag2, Bmp5, Nacc1, Hotair, Cacna1s, Plagl1, Msgn1, Mycn
